Interleukin-35 Signalling
Homo sapiens, miEAA, miRPathDB Reactome mature

microRNAs (6):
- hsa-miR-223-3p
- hsa-miR-323a-3p
- hsa-miR-4720-3p
- hsa-miR-4782-5p
- hsa-miR-4804-3p
- hsa-miR-5706
